Organism: Homo sapiens
Source: miEAA, GO Annotations indirect mature

microRNAs (153):
hsa-miR-758-5p, hsa-miR-580-3p, hsa-miR-6801-3p, hsa-miR-1266-3p, hsa-miR-4704-3p, hsa-miR-548ac, hsa-miR-3133, hsa-miR-4768-3p, hsa-miR-192-5p, hsa-miR-521, hsa-miR-4732-3p, hsa-miR-7110-3p, hsa-miR-196a-3p, hsa-miR-873-3p, hsa-miR-4750-3p, hsa-miR-4757-5p, hsa-miR-6512-3p, hsa-miR-551b-5p, hsa-miR-3918, hsa-miR-6810-3p, hsa-miR-5008-3p, hsa-miR-4430, hsa-miR-6089, hsa-miR-1976, hsa-miR-26b-5p,
hsa-miR-4538, hsa-miR-4436b-5p, hsa-miR-124-3p, hsa-miR-7-5p, hsa-miR-1237-5p, hsa-miR-548z, hsa-miR-4653-3p, hsa-miR-548h-3p, hsa-miR-548aj-5p, hsa-miR-7852-3p, hsa-miR-103a-3p, hsa-miR-550a-5p, hsa-miR-532-3p, hsa-miR-548g-5p, hsa-miR-3190-5p, hsa-miR-4498, hsa-miR-19b-3p, hsa-miR-1306-5p, hsa-miR-548d-3p, hsa-miR-6803-5p, hsa-miR-4433a-3p, hsa-miR-7157-3p, hsa-miR-4499, hsa-miR-548bb-3p, hsa-miR-548aw,
hsa-miR-455-5p, hsa-miR-6070, hsa-miR-5196-3p, hsa-miR-193b-3p, hsa-miR-6878-3p, hsa-miR-550a-3-5p, hsa-miR-6848-5p, hsa-miR-451b, hsa-miR-492, hsa-miR-4446-3p, hsa-miR-6738-3p, hsa-miR-4492, hsa-miR-1261, hsa-miR-450a-2-3p, hsa-miR-6845-3p, hsa-miR-4453, hsa-miR-3688-3p, hsa-miR-550b-2-5p, hsa-miR-24-3p, hsa-miR-6509-3p, hsa-let-7b-5p, hsa-miR-4696, hsa-miR-373-5p, hsa-miR-544a, hsa-miR-140-3p,
hsa-miR-1271-3p, hsa-miR-155-5p, hsa-miR-5572, hsa-miR-5193, hsa-miR-5008-5p, hsa-miR-4697-5p, hsa-miR-544b, hsa-miR-371a-5p, hsa-miR-331-3p, hsa-miR-548f-5p, hsa-miR-296-3p, hsa-miR-642a-5p, hsa-miR-1184, hsa-miR-616-5p, hsa-miR-3926, hsa-miR-106a-5p, hsa-miR-6744-3p, hsa-miR-6737-3p, hsa-miR-4789-5p, hsa-miR-4427, hsa-miR-152-5p, hsa-miR-2276-3p, hsa-miR-5001-5p, hsa-miR-4802-5p, hsa-miR-324-5p,
hsa-miR-6077, hsa-miR-766-3p, hsa-miR-107, hsa-miR-4432, hsa-miR-1275, hsa-miR-6514-5p, hsa-miR-6501-3p, hsa-miR-7109-3p, hsa-miR-188-3p, hsa-miR-371b-5p, hsa-miR-4645-3p, hsa-miR-380-5p, hsa-miR-6734-3p, hsa-miR-3135b, hsa-let-7e-5p, hsa-miR-7109-5p, hsa-miR-6846-5p, hsa-miR-1-3p, hsa-miR-6889-3p, hsa-miR-6859-3p, hsa-miR-3135a, hsa-miR-548x-5p, hsa-miR-19a-3p, hsa-miR-6892-3p, hsa-miR-508-5p,
hsa-miR-6849-3p, hsa-miR-372-5p, hsa-miR-3649, hsa-miR-563, hsa-miR-25-3p, hsa-miR-505-5p, hsa-miR-483-5p, hsa-miR-186-5p, hsa-miR-4665-5p, hsa-miR-4263, hsa-miR-34a-5p, hsa-miR-548s, hsa-miR-3606-5p, hsa-miR-4260, hsa-miR-6846-3p, hsa-miR-4649-3p, hsa-miR-6720-5p, hsa-miR-1468-3p, hsa-miR-6751-5p, hsa-miR-3065-3p, hsa-miR-513a-5p, hsa-miR-2276-5p, hsa-miR-4772-3p, hsa-miR-4790-3p, hsa-miR-4488,
hsa-miR-144-3p, hsa-miR-762, hsa-miR-3652

microRNA set: nucleotide-excision repair complex (GO:0000109)
